Relations of Homo sapiens BORCS8-MEF2B in curated interaction databases, through Pathway Commons

BORCS8-MEF2B interacts with RIGI (BioGRID) [PMID 32513696].